GO term: mammary gland alveolus development
Species: Mus musculus
Database: Gene Ontology annotations
Description: The progression of the mammary gland alveolus over time, from its formation to its mature state. The mammary gland alveolus is a sac-like structure that is found in the mature gland.
Identifier: GO:0060749
Parent terms: is a animal gross anatomical part developmental process; part of mammary gland lobule development
Child terms with annotated genes: epithelial cell differentiation involved in mammary gland alveolus development (4)
Aspect: biological process
Evidence codes: IGI genetic interaction; IMP mutant phenotype

Genes annotated directly (19):
- Chuk (conserved helix-loop-helix ubiquitous kinase): acts upstream of or within, IGI with Ccnd1 (results in development of mammary gland alveolus) PMID:11747812; IMP (results in development of mammary gland alveolus) PMID:11747812
- Esr1 (estrogen receptor 1 (alpha)): acts upstream of or within, IMP (results in development of mammary gland alveolus) PMID:10919287
- Ccnd1 (cyclin D1): acts upstream of or within, IMP (results in development of mammary gland alveolus) PMID:10419681; IGI with Chuk (results in development of mammary gland alveolus) PMID:11747812
- Ddr1 (discoidin domain receptor family, member 1): acts upstream of or within, IMP (results in development of mammary gland alveolus) PMID:11283268
- Erbb4 (erb-b2 receptor tyrosine kinase 4): involved in, IMP PMID:10508857
- Ar (androgen receptor): acts upstream of or within, IMP (results in development of mammary gland alveolus) PMID:14676301
- Phb2 (prohibitin 2): acts upstream of or within, IMP (results in development of mammary gland alveolus) PMID:17065319
- Prlr (prolactin receptor): acts upstream of or within, IGI with Socs1 (results in development of mammary gland alveolus) PMID:11445538; IGI with Socs2 (results in development of mammary gland alveolus) PMID:16469767; IMP (results in development of mammary gland alveolus) PMID:16469767
- Tnfsf11 (tumor necrosis factor (ligand) superfamily, member 11): acts upstream of or within, IMP (results in development of mammary gland alveolus) PMID:11051546
- Socs2 (suppressor of cytokine signaling 2): acts upstream of or within, IGI with Prlr (results in development of mammary gland alveolus) PMID:11445538; IMP (results in development of mammary gland alveolus) PMID:11445538; IGI with Prlr (results in development of mammary gland alveolus) PMID:16469767
- Egf (epidermal growth factor): acts upstream of or within, IGI with Areg (results in development of mammary gland alveolus) PMID:10331984; IGI with Tgfa (results in development of mammary gland alveolus) PMID:10331984
- Hoxa5 (homeobox A5): acts upstream of or within, IMP (results in development of mammary gland alveolus) PMID:16607641
- Tph1 (tryptophan hydroxylase 1): acts upstream of or within, IMP (results in development of mammary gland alveolus) PMID:14960274
- Areg (amphiregulin): acts upstream of or within, IGI with Egf (results in development of mammary gland alveolus) PMID:10331984; IGI with Tgfa (results in development of mammary gland alveolus) PMID:10331984
- Tgfa (transforming growth factor alpha): acts upstream of or within, IGI with Areg (results in development of mammary gland alveolus) PMID:10331984; IGI with Egf (results in development of mammary gland alveolus) PMID:10331984
- Vegfa (vascular endothelial growth factor A): acts upstream of or within, IMP (results in development of mammary gland alveolus) PMID:17625068
- Agap2 (ArfGAP with GTPase domain, ankyrin repeat and PH domain 2): acts upstream of or within, IMP (results in development of mammary gland alveolus) PMID:20075866
- Id2 (inhibitor of DNA binding 2): involved in, IMP PMID:12456807
- Tnfrsf11a (tumor necrosis factor receptor superfamily, member 11a, NFKB activator): acts upstream of or within, IMP (results in development of mammary gland alveolus) PMID:11051546

Further genes annotated to more specific terms (3):
- Foxf1 (forkhead box F1)
- Hif1a (hypoxia inducible factor 1, alpha subunit)
- Foxb1 (forkhead box B1)
